Relations of Homo sapiens FGF11 in curated interaction databases, through Pathway Commons

FGF11 interacts with ACSL3 (BioGRID) [PMID 28027390]; AHCYL1 (BioGRID) [PMID 28027390, 33961781]; AHCYL2 (BioGRID) [PMID 33961781]; AIFM1 (BioGRID) [PMID 28027390]; AKAP11 (BioGRID) [PMID 33961781]; AKAP8 (BioGRID) [PMID 28027390]; ANKHD1 (BioGRID) [PMID 33961781]; ANKRD17 (BioGRID) [PMID 33961781]; ANKRD52 (BioGRID) [PMID 33961781]; ARK2N (BioGRID) [PMID 33961781]; ASGR1 (BioGRID) [PMID 28027390]; BRD4 (BioGRID) [PMID 33961781]; CBX5 (BioGRID) [PMID 33961781]; CCAR2 (BioGRID) [PMID 28027390]; CCT2 (BioGRID) [PMID 28027390]; CCT3 (BioGRID) [PMID 28027390]; CCT4 (BioGRID) [PMID 28027390]; CCT5 (BioGRID) [PMID 28027390]; CHD1 (BioGRID) [PMID 33961781]; CHD9 (BioGRID) [PMID 33961781]; CLNS1A (BioGRID) [PMID 33961781]; CXXC1 (BioGRID) [PMID 33961781]; DARS1 (BioGRID) [PMID 28027390]; DCAF16 (BioGRID) [PMID 33961781]; DCAF5 (BioGRID) [PMID 33961781].
FGF11 interacts with DDX3X (BioGRID) [PMID 28027390]; DHRS2 (BioGRID) [PMID 28027390]; DHX15 (BioGRID) [PMID 28027390]; DICER1 (BioGRID) [PMID 33961781]; DNAJA1 (BioGRID) [PMID 28027390]; DNAJA2 (BioGRID) [PMID 28027390]; EBNA1BP2 (BioGRID) [PMID 28027390]; EDC4 (BioGRID) [PMID 28027390]; EIF4B (BioGRID) [PMID 29228324]; EIF5B (BioGRID) [PMID 28027390]; EIF6 (BioGRID) [PMID 28027390]; EML4 (BioGRID) [PMID 28027390]; EPPK1 (BioGRID) [PMID 28027390]; ERH (BioGRID) [PMID 28027390]; ETV3 (BioGRID) [PMID 28027390]; FAM193A (BioGRID) [PMID 33961781]; FASN (BioGRID) [PMID 28027390]; FBL (BioGRID) [PMID 28027390]; FNDC3B (BioGRID) [PMID 28027390]; GAR1 (BioGRID) [PMID 28027390]; GEMIN5 (BioGRID) [PMID 28027390]; GPATCH2 (BioGRID) [PMID 33961781]; GPBP1L1 (BioGRID) [PMID 33961781]; HADHA (BioGRID) [PMID 28027390]; HERC1 (BioGRID) [PMID 28027390].
FGF11 interacts with HIF1A (BioGRID) [PMID 28027390]; HMBOX1 (IntAct/BioGRID) [PMID 32296183]; HNRNPA1 (BioGRID) [PMID 28027390]; HNRNPA2B1 (BioGRID) [PMID 28027390]; HNRNPA3 (BioGRID) [PMID 28027390]; HNRNPAB (BioGRID) [PMID 28027390]; HNRNPD (BioGRID) [PMID 28027390]; HNRNPUL1 (BioGRID) [PMID 28027390]; HSP90AA1 (BioGRID) [PMID 28027390]; HSP90AB1 (BioGRID) [PMID 28027390]; HSP90AB2P (BioGRID) [PMID 28027390]; HSPA9 (BioGRID) [PMID 28027390]; HUWE1 (BioGRID) [PMID 28027390]; ILF3 (BioGRID) [PMID 28027390]; KBTBD7 (BioGRID) [PMID 33961781]; KIF1A (BioGRID) [PMID 33961781]; KPNB1 (BioGRID) [PMID 28027390]; KRT17 (BioGRID) [PMID 28027390]; LDLR (BioGRID) [PMID 28027390]; LMNA (BioGRID) [PMID 28027390]; LRP4 (IntAct) [PMID 31585087]; LZTS3 (BioGRID) [PMID 28027390]; MAP4 (BioGRID) [PMID 28027390]; MAPK8IP2 (BioGRID) [PMID 33961781]; MAT2A (BioGRID) [PMID 28027390].
FGF11 interacts with MATR3 (BioGRID) [PMID 28027390]; MDM2 (BioGRID) [PMID 28027390, 33961781]; MLLT3 (BioGRID) [PMID 33961781]; MLYCD (BioGRID) [PMID 33961781]; MOV10 (BioGRID) [PMID 28027390]; MRPL37 (BioGRID) [PMID 28027390]; MRPL49 (BioGRID) [PMID 28027390]; MRPL50 (BioGRID) [PMID 28027390]; MRPL58 (BioGRID) [PMID 28027390]; MRPS7 (BioGRID) [PMID 28027390]; MYC (BioGRID) [PMID 33961781]; MYO1B (BioGRID) [PMID 28027390]; NAP1L4 (BioGRID) [PMID 28027390]; NISCH (BioGRID) [PMID 33961781]; NONO (BioGRID) [PMID 28027390]; NOP2 (BioGRID) [PMID 28027390]; NOS1AP (BioGRID) [PMID 33961781]; OSBPL3 (BioGRID) [PMID 33961781]; PASK (BioGRID) [PMID 33961781]; PEG3 (BioGRID) [PMID 28027390]; POLR1C (BioGRID) [PMID 28027390]; PPP1CB (BioGRID) [PMID 28027390]; PRDX1 (BioGRID) [PMID 28027390]; PRKAR1B (BioGRID) [PMID 33961781]; PROX1 (BioGRID) [PMID 28027390].
FGF11 interacts with PRPF19 (BioGRID) [PMID 28027390]; PRPF6 (BioGRID) [PMID 28027390]; PSMA5 (BioGRID) [PMID 28027390]; PSMA6 (BioGRID) [PMID 28027390]; PSMB1 (BioGRID) [PMID 28027390]; PSMB5 (BioGRID) [PMID 28027390]; PSMB6 (BioGRID) [PMID 28027390]; PSMC1 (BioGRID) [PMID 28027390]; PSMC3 (BioGRID) [PMID 28027390]; PSMC5 (BioGRID) [PMID 28027390]; PSMD11 (BioGRID) [PMID 28027390]; PSMD14 (BioGRID) [PMID 28027390]; PSMD3 (BioGRID) [PMID 28027390]; PTBP1 (BioGRID) [PMID 28027390]; RANBP6 (BioGRID) [PMID 28027390]; RBM14 (BioGRID) [PMID 28027390]; RPAP2 (BioGRID) [PMID 33961781]; RPL13 (BioGRID) [PMID 28027390]; RPL18 (BioGRID) [PMID 28027390]; RPL19 (BioGRID) [PMID 28027390]; RPL22 (IntAct/BioGRID) [PMID 32296183]; RPL27 (BioGRID) [PMID 28027390]; RPL27A (BioGRID) [PMID 28027390]; RPL3 (BioGRID) [PMID 28027390]; RPL4 (BioGRID) [PMID 28027390].
FGF11 interacts with RPL9 (BioGRID) [PMID 28027390]; RPL9P7 (BioGRID) [PMID 28027390]; RPL9P8 (BioGRID) [PMID 28027390]; RPS4Y1 (BioGRID) [PMID 28027390]; RPS7 (BioGRID) [PMID 28027390]; RTF1 (BioGRID) [PMID 28027390]; SCN5A (BioGRID) [PMID 33961781]; SENP3 (BioGRID) [PMID 28027390]; SERPINA3 (BioGRID) [PMID 28027390]; SETD1A (BioGRID) [PMID 33961781]; SETD2 (BioGRID) [PMID 33961781]; SF3A3 (BioGRID) [PMID 28027390]; SF3B4 (BioGRID) [PMID 28027390]; SFPQ (BioGRID) [PMID 28027390]; SIRT1 (BioGRID) [PMID 28027390, 33961781]; SKP1 (BioGRID) [PMID 28027390]; SMCHD1 (BioGRID) [PMID 28027390]; SNRNP200 (BioGRID) [PMID 28027390]; SNRPD1 (BioGRID) [PMID 28027390]; SNRPD3 (BioGRID) [PMID 28027390]; SNU13 (BioGRID) [PMID 28027390]; SON (BioGRID) [PMID 28027390]; SPECC1L (BioGRID) [PMID 28027390]; SRPRB (BioGRID) [PMID 28027390]; SRRM2 (BioGRID) [PMID 28027390].
FGF11 interacts with SRSF3 (BioGRID) [PMID 28027390]; STAC3 (IntAct/BioGRID) [PMID 32296183]; STRAP (BioGRID) [PMID 28027390]; STRBP (BioGRID) [PMID 28027390]; STRN3 (BioGRID) [PMID 28027390]; TBC1D4 (BioGRID) [PMID 33961781]; TCP1 (BioGRID) [PMID 28027390]; THAP1 (IntAct/BioGRID) [PMID 32296183]; TPM3 (BioGRID) [PMID 28027390]; TSPYL1 (BioGRID) [PMID 28027390]; TUBA1B (BioGRID) [PMID 33961781]; TUBB3 (BioGRID) [PMID 33961781]; TXN (BioGRID) [PMID 28027390]; UBE2O (BioGRID) [PMID 28027390, 33961781]; UBR5 (BioGRID) [PMID 28027390]; UGDH (BioGRID) [PMID 28027390]; VCP (BioGRID) [PMID 28027390]; XRCC4 (BioGRID) [PMID 33961781]; YBX3 (BioGRID) [PMID 28027390]; YWHAQ (BioGRID) [PMID 28027390]; ZC3H18 (BioGRID) [PMID 28027390]; ZSWIM8 (BioGRID) [PMID 33961781].